Gene list: POLR2A_liver_mm9_1 (part 3 of 3)
Species: Mus musculus (genes given as human orthologs)
Database: Harmonizome dataset ENCODE Transcription Factor Binding Site Profiles
Set type: transcription factor binding site profile
Association: gene-transcription factor binding site profile associations by binding of transcription factor near transcription start site of gene in cell line
Measurement: transcription factor DNA-binding by ChIP-seq

Genes, continued:
ABHD2, DNMBP, SELENOK, SLC36A4, B3GAT3, DHX29, RIPK2, SLC25A17, TTYH2, KATNA1, PCCA, DUSP3, RPS6KB2, SNIP1, MTFR1L, CRCP, TM7SF3, DENND6B, RCHY1, CPSF7, SMG9, MIDEAS, TIPARP, PGM3, UNC45A,
ZFAND4, TRIM23, USB1, SLC25A32, HNRNPH2, RIPK3, RNPS1, CLN5, ZNF3, SHFL, TWNK, SUGT1, ATP5PO, DCTN2, DNAJB2, POLG2, CCNY, HSD17B12, TNFAIP1, TUBB6, RANBP1, H2AC25, AMDHD1, METTL8, PDE4C,
VMP1, TCTA, PPAN, RNPC3, MTMR12, GALNT1, RBM12, SLC25A13, SNX7, ZNF384, PRCC, SSMEM1, LRIG3, BAZ2B, STARD7, NT5DC1, SP2, ACADL, TRAPPC4, LSS, CPNE3, MRPL35, OTUD1, TTI2, FXR1,
MFN2, RPS8, RBKS, MORF4L1, HSPE1, GTPBP4, C2, GABARAPL2, C17orf75, BIN1, AP5B1, RPL7, ZNHIT1, MAZ, ORC2, PDE7A, ABHD17C, LYST, EEF1D, TAF1, TGDS, EAF2, PEX1, FASTKD4, UGCG,
AGMO, PTPN2, COPZ1, ITPR1, TOR1A, DDX21, ZMYND12, STRN3, MOB3A, MAN1B1, AP4M1, FANCM, ZFHX3, ATP2A2, UBE2W, MORC2, PBX2, ADGRA3, RAB35, TMEM168, ANKS4B, GCHFR, ACSS2, ZYG11A, CDK10,
RNF41, MSN, ZNF292, DSTN, ANKRD9, RAC1, POR, FKBP3, CSNK2B, NOP9, PDZRN3, INTS11, SLTM, PREP, ATP23, TRMT1, SRD5A3, CDC40, PSMA4, H2BP2, TANC1, LARP1, C12orf60, EGR1, ELP4,
TAF4B, CBR4, TIPE1, MPV17L, MFHAS1, HAPSTR1, PUM2, NME2, DDX24, CNBD2, IFI35, NEURL4, SCARNA17, CCDC134, PDIA5, RPS24, NR1H4, MSH6, PRDM11, AARS2, MLLT11, FGL1, SRGAP2, SULT1B1, ATP8B1,
FKBP1A, ASXL1, LYRM7, NUP62, LRCH4, NDUFA5, SGPP1, OTUB1, MAN2A1, XPO1, UBQLN2, SLC30A7, ARHGEF5, THNSL1, SDCBP, UPB1, NUMB, MIGA2, SNHG1, GNL3L, SCARNA2, WEE1, PKN1, PTPRM, ZFYVE1,
FBXL7, ZBTB7A, FBXL14, ZNF800, MAPK8IP3, SUPT4H1, ZC3H6, ENSA, ATG7, PBLD, RBM14, SERPING1, ZFP69, RWDD2A, RPLP0, ACOT4, DOCK1, H1-2, CDK2, MRI1, NDUFS3, TNNC1, JDP2, PPP1R12B, LRRK2,
NUDT9, ACAD10, MTSS1, DDX11, NDRG3, RRAGC, BMI1, AGL, ALDH1A1, NDRG1, WASF1, TPR, TBL1XR1, CCDC43, FKBPL, RPL10, NFXL1, C1D, RNF125, FAM193A, TAF1D, CCL25, FAM114A2, RPS2, HNRNPDL,
SDR39U1, C6, DCAKD, RNF34, SRFBP1, SH3BP4, SRSF1, FPGS, POLR2D, WDFY1, ATG5, SCO1, TNFAIP8, YIPF5, DUSP22, SIPA1L1, PTPN9, COX14, ZNF208, DLAT, INTS15, DEGS1, NHLRC3, COQ8B, TMEM82,
TM2D3, SMNDC1, LAMTOR2, TMEM223, GRPEL2, EXOSC10, KHDRBS3, FUBP3, UBE2G1, TRIR, ZBTB14, CD302, ATG101, INO80C, TMEM120A, MRRF, TRNAU1AP, AGMAT, SF3B1, ARFGEF2, SMPD2, SAP130, VPS36, SRP9, PUS10,
TRADD, RMDN2, PHYHD1, BBS2, PAN3, PCBP3, RAB34, DXO, MYCBP2, GYS2, CD9, SNTG2, RHOBTB2, VDAC2, H3C8, ATP9B, RBM15, KDR, DIDO1, CDK5RAP1, CENPK, MAP1LC3A, AKR1D1, COL5A1, RELA,
KLHDC8A, GORASP1, SLC35D4, WHAMM, COASY, HNRNPLL, MPZL2, SLC39A14, SHARPIN, CLK3, TSC1, RASGEF1B, PEX10, MAP3K5, PTGES3, NGRN, ZFAND2A, CNTD1, ZNF595, HEBP1, TRMT44, TMEM134, GUCY1B1, IPO5, ACSS3,
CKAP4, ZNF317, RBM17, DAP3, RESF1, DCTPP1, PDCD5, BAIAP2, PDK1, NIPA2, ATL3, CLCC1, TSPAN4, ZNF22, TUT4, TRAPPC14, RFC4, ATP11A, PAK4, DNALI1, CETN3, EXD2, VCF1, RABEPK, TMPPE,
DDX39A, GEN1, RELL2, TRAK2, STAM, SPPL3, SAP30, KHSRP, CDHR5, ACBD3, CYP27A1, MARVELD2, SQLE, NRP1, GEMIN5, WLS, LMLN, ECHDC1, STARD8, ESRP2, ZNF627, SH3BGRL2, MAGOH, MARCHF3, NSMF,
EEFSEC, ACSM3, NUDT6, WDR11, NAIF1, ACIN1, CADM1, ACVR1B, TRIM28, BLOC1S6, SEC24D, MTX2, TDRP, DDIT3, LPIN1, DDIAS, LATS1, PDE3B, MICU3, SLC25A29, BRCC3, THBD, TENT4A, ITPR2, SRSF6,
FOLR1, MTFR1, AURKAIP1, TXNL1, SMC3, GALNT4, PDE12, KMT2E, TOX4, CHEK2, MIX23, LBH, PURG, CLEC14A, PNPLA3, AZGP1, LSM2, LDLR, CIRSR, SNRNP27, CDC42SE2, POGLUT2, CNN3, VPS18, DCAF8,
LAGE3, INO80D, HNRNPM, H2BC12, SELENOF, DNAAF2, C8A, YTHDC2, GMPS, FLT1, CDH5, WIPI2, TEFM, TRAPPC5, NFYA, PABIR1, CHD7, IQCC, ACOX2, DTD2, COPS3, OR14C36, TAFAZZIN, TMEM150A, HECTD1,
TMEM221, RNF187, BCAR3, C1orf115, GDPGP1, PNKP, RC3H1, MTREX, FHIP1B, CHD2, TP53, HSP90AA1, DNAJA1, AKIRIN1, C3orf38, RABIF, ZNF717, PIM1, BIRC6, LDAH, PLEKHA3, PPM1G, SYMPK, GPR137, ATP6V0C,
SNRPG, FAM221A, TGS1, PPT2, DCP1A, SPCS3, RPL8, H2AJ, NFIC, ACAT1, PLEKHM2, SIRT6, ABHD12, PRDM15, FGFRL1, HAUS3, SLC38A10, HOOK3, EXTL1, NUP98, TTC36, VPS52, UTP14C, OARD1, VPS11,
HECA, GNA13, CBLC, ATP9A, SDHB, MBNL1, CARF, BRAT1, DRC10, MIR122, LRRC20, RING1, TMEM94, NUBP1, PLS3, H1-0, TMF1, SLC39A7, RANBP9, SEMA6D, MARS2, SLC25A1, CNPY3, STX5, OGDH,
AKAP8, KCTD13, CNIH1, ACER2, OFD1, AKR1E2, CDC50A, MMACHC, PSTK, PITPNA, TNF, KLHL11, GSTK1, NAP1L4, HPD, TYW1, MYO19, TMEM80, AP3S1, GAMT, LRTOMT, FAAH, AHNAK, MIR425, HDGFL2,
FIGN, ANAPC16, DCAF6, SPECC1, GRHPR, TTL, PDZK1, TAF8, FARSA, FN3KRP, DCXR, RHOA, HYAL3, RXRB, MAGT1, SENP1, BFAR, H2AC13, EXOSC8, CCNC, KLHL15, TMEM179B, SDHD, RMRP, HEXA,
MCMBP, RFWD3, DCTN1, TRMO, MOCS1, F3, HAGH, ATP5MF, MIIP, API5, ZCCHC8, TBCC, ZDHHC5, TAB2, SETD2, HILPDA, CCDC17, ITGB1, RGS9BP, PCGF3, PPP2R2D, MRPS18C, SPTAN1, SSR3, LYPLA1,
KMT2A, TMEM177, MMD, TBC1D22A, ZNF558, DDX3Y, PGPEP1, ATXN2L, SLC38A3, DDB2, EXTL2, CCNO, SNX1, RBM27, ADGRE5, CIART, IFT172, CSF1, SPCS1, COX16, NCK1, RABEP1, KGD4, ZNF655, SMAD4,
GGA1, ZNF784, XRN1, FTSJ3, WDR1, CCND2, PSMD9, TUBA1A, TUBA1B, APOC3, MIEN1, ALDH3A2, ARHGEF9, RNF25, GABPB1, ALG2, PGM2, DDX39B, COL20A1, CEP89, PTTG1, YIPF1, DNAJC21, PCSK5, GPANK1,
TRIM11, HS6ST1, MARCHF7, MPP7, ANKRD13A, TMCO6, ATXN7L3B, MON2, ALDH2, UBE2R2, MACROD2, TSPAN15, FAM174C, STAG2, SLC25A26, MIR26B, LYRM1, RNF103, VPS9D1, MXI1, AGXT2, ZNF410, EVA1A, RAB2A, PCF11,
WRAP53, KPNA1, DBR1, MCAT, KIAA0586, RNF4, GSTO2, TEX14, CEP57L1, LACTB, BPNT1, UAP1L1, MFSD2A, PARG, MMUT, USP19, IFNAR2, MOCS3, ZMYM4, DNAJB14, FECH, STBD1, CARS2, APP, RIC8A,
PSMD14, DTWD1, FAM120A, SYNE4, KLHL9, USP48, CDIP1, CDH2, LONRF1, CYP2R1, PHTF1, LIFR, NDUFA12, FAM76B, TPMT, TST, IFFO1, PLEKHM1, ABT1, ERP44, RPS16, FKTN, PIGV, KCNK5, TTC1,
CMBL, CAMSAP3, SNORD58B, KYAT1, SERPINA1, ARID5B, UQCC4, NIPSNAP3B, LRRC58, PROSER2, CDA, POLD4, RNF115, COL3A1, ACY3, HPN, VEGFA, TP53INP1, CCDC61, NDEL1, NOP14, AHDC1, FN1, GRIPAP1, ZNF324,
DDB1, MIRLET7I, NDUFAF1, SNORD43, DCAF5, KDM4D, SH3GL1, PEX2, NRDE2, SNORA17A, PYGL, PNPLA8, SF3B3, NSRP1, ARHGEF26, ABCC2, SFPQ, MED14, RPL18A, PLEKHA8, COG6, RNF7, EIF2B5, ORMDL2, ZFP36L1,
YTHDF2, MPC2, SHROOM1, ADIPOR2, CRYL1, MTPN, PNN, FOSL2, RINT1, DCAF1, SLC5A8, BDH1, ZBTB49, MRPL39, SDF4, SIRAL1, CSPP1, ZNF598, PTMS, SMURF2, MRPL38, NDUFC2, PROZ, EXOSC1, BAG3,
SOX4, ELOVL2, SERINC1, TAF15, SCARB2, ADH4, H3C4, REEP3, DPYD, IMPA1, WDR13, AUP1, SIX5, SBNO1, ALDH6A1, EZH1, SH3YL1, DICER1, MALSU1, CLIC1, DSP, MROH1, LONRF3, SOX5, PPIP5K2,
PJA2, CCDC25, MRPL41, COX7A2L, MN1, DNTTIP2, GDE1, KAT14, RPS6KA5, ZCCHC2, UVSSA, SIK2, ATP6AP1, CCPG1, DLL4, ATOX1, SEC62, MECR, BLNK, S100A10, VMA12, LRBA, GNB1L, SRR, FAIM,
NR1H3, PIM2, RPS20, PXMP2, CLPTM1L, THAP4, ACADS, PSMB2, SAMD1, ARPC3, ZNF182, RMDN1, SOS2, C9orf85, KMT5B, SNHG9, BCAT2, DDC, OSTF1, R3HDM4, ABCC10, HBP1, CAMTA1, ZNF839, TENT4B,
GNG12, DNAJB1, NSFL1C, PYCR2, TRMT61A, ZBTB43, DONSON, SLC35F6, MACROH2A1, DCTN6, CYFIP1, PTPN1, CCDC166, PCM1, PHLDA1, RPL36, BAG6, RCBTB1, CHD1L, SMLR1, FHOD1, CHN2, ALDOB, VCL, RPS4X,
NECTIN1, CREBZF, FXN, SF3B4, PSMD6, TMEM64, LRRC24, TET2, GAS1, STXBP5, UQCC1, RARA, GFOD2, PPM1L, PLA2G15, NR4A2, NOCT, RSF1, DR1, SEMA4C, MOCOS, RAB1A, GSAP, MRPS24, CHAC2,
CIAO2B, WDR93, MGAT2, GFER, SLC1A5, RAD51B, CCDC40, ATOH8, ADAM9, KDM1A, IRF2BPL, ATRAID, ZNF471, CLIC4, NDUFB3, ASCC2, SLC17A5, RND3, PPFIBP2, SPATA17, PNRC1, PRR14L, MSL2, PLD4, GSK3B,
OMA1, H2BC26, ATP6V1C1, SFXN2, POLR3B, NEDD1, CUTC, GORASP2, SPATA1, HOMER1, WWC2, GIGYF2, LCMT2, ZNF780A, RAB22A, SPART, RPUSD4, MAGEH1, HNF1A, RNF217, RPS28, PGGT1B, RFXAP, ZSWIM7, RHEB,
CENPN, MREG, CRTC3, EIF2A, HECTD4, MAD2L2, ZBTB11, OSGIN2, CENATAC, BMF, CRIPT, MTBP, ABCD1, RPS14, FAM20C, PIAS3, MED29, TXNDC9, DCUN1D3, COQ7, TRIP10, WDR91, PTDSS1, PRKCH, H2BC8,
U2SURP, LEMD2, DHTKD1, MPPE1, NPHP3, SSNA1, MAPK1IP1L, RNF14, ABCA5, SUN1, ABAT, IARS2, ZYG11B, EEIG1, TXNIP, MYO9B, ZSCAN2, AMD1, DHCR7, POT1, ZNF707, SHPK, CCT8, ENTPD7, SNORA68,
NF1, H2BC3, MRPS30, PRRC2B, ANKRD33B, NR1H2, SRSF9, EIF3F, EWSR1, NDUFS8, SPTSSA, FASTKD3, ATP5F1C, NACC1, HNF4A, ZSWIM6, RETREG3, CYSTM1, CRAT, SLC30A9, DPP9, PRPF38B, HAMP, ATP5IF1, CDC5L,
KLF4, INPPL1, TUSC1, BLCAP, CYP4B1, SUGP2, RNF2, EMD, AKIP1, SLC25A33, PXK, KIT, MAPK1, MOCS2, SNX3, TTC3, PIP4K2A, H2AC8, BMS1, ABTB3, ZNF426, DHDDS, SCAPER, CEP68, CNOT8,
SLC38A2, MEPCE, LMNTD2, NAT9, SLX1B, PSME1, TBC1D13, MRPS33, NOM1, CLASP1, TRAPPC13, SMYD2, UBXN4, ACTR1B, KCNJ2, TASP1, ANGPTL8, ASS1, ITIH1, PPARGC1A, CEP63, UBTF, UROC1, AP1AR, PRDX5,
PSMA6, PRKACA, FBXL17, SNTA1, KCMF1, IGHMBP2, RAP2B, AGO3, HELZ2, SERINC3, SLC7A8, SNORD49B, PRPF19, ZNF665, CMAS, TOB2, EIF2AK1, CISH, IGFBP4, BLOC1S1, COL4A1, PPCS, SEPTIN11, TTC21A, LARP4B,
SEC14L2, TMEM220, ESRRA, XPO7, HSF2BP, SCAMP4, FZD1, ACTR8, ZC3H11A, SOD2, SBF1, PWWP2A, BEND3, REX1BD, IMPA2, H4C14, MOB4, GTF3A, MAP3K2, ATXN7L2, PGGHG, PEX12, MTFP1, CSRNP1, EDEM2,
CCDC86, MMAA, DAZAP1, CASP8, FBXO45, AFTPH, LRPAP1, KDM4A, CBR1, MKLN1, UOX, PHKG2, USP25, XRN2, ZNF445, GPX4, WDR45B, NSF, MED11, ERLEC1, GATB, MME, CD38, VPS33B, TRIP12,
SLC30A1, RAMP2, NHP2, TSPAN14, RHOT1, RBCK1, NEURL3, ACOX3, RORC, WAC, EBAG9, RNF114, SDCCAG8, TFRC, YIPF4, SLC35E2A, LYSET, CCDC137, CNOT1, TADA3, FNIP2, TOM1, ARPP19, PDHB, SH3TC1,
CHSY1, DYRK3, CLPX, UQCRC2, WDR12, FNBP4, PDSS1, SEPTIN9, RMND5B, S1PR5, STK40, LENG1, CASTOR2, TMEM38A, ITPK1, HNRNPUL2, TEX10, KRTAP2-4, THEM4, PPP1R3C, GOT2, USP46, GGA2, LMNA, CASP3,
FBRSL1, MICU1, TMEM87A, MOB3C, KBTBD3, CLCN3, KCNN2, SLC35A3, GCC1, INF2, MRPL57, ZNF407, BOP1, S100A11, BCAP31, PPP1R3E, RBM3, PIGY, FMC1, NARS1, RAB3GAP2, ENTPD5, RXYLT1, PKP2, CDADC1,
CAMTA2, JAK2, TRAIP, NIPSNAP2, CMTM4, NINL, GM2A, METTL26, DAPK1, PGCKA1, ZUP1, MLH1, UBR2, UBXN2A, TSR1, UBL7, TMEM35B, SNORD65, CPT2, CPB2, LSM12, ACOX1, PRPF3, ZNF761, SLC25A47,
NAMPT, CAB39L, LAPTM5, BIN2, POP4, CORO1B, RALY, SIN3B, PCBP2, TOP3A, UBE2J1, OTUD7B, DYNC1H1, KANSL1, PTRH2, UVRAG, H4C12, PTP4A1, P2RY2, MED13, PTPN3, TRIP11, UQCRH, FKBP15, TSLIG3B,
TUT7, SLC9D1, NFE2L1, POLK, NRBP1, KDM3A, DMAC1, PREB, LIPE, ACER3, RCC1L, STOM, SMIM12, LAMTOR1, PATL1, HSPB8, OSGEPL1, NUAK2, PRORP, DEPDC7, MAN2C1, DENR, UBE2Q2, CDC14A, COA3,
MFSD11, AATF, ARMC6, ATOSA, SLC16A6, ARAP3, TMEM115, POLR2J, PPP2R5D, AMPD2, CREBL2, LIPA, DCLRE1A, H2AC15, ASAH1, BCORL1, PAPOLA, DISC1, COMT, BCL7A, NUP155, ICAM1, SZT2, IRF2BP1, PDGFA,
TCF12, SAA4, TMEM87B, PDLIM1, RYBP, FBXO8, KDM6A, KIFBP, CRTC2, SLC26A2, PHF6, EPHB4, MSH3, SLCO1B3, PDHA1, MAK16, CYTIP, SLC10A3, CNNM3, MIR574, EIF4EBP1, C5orf34, PSMB9, FBP1, NOC4L,
DUSP4, MPDU1, PPP2R3C, SIGMAR1, DHRS7, SDC4, TNFAIP6, LRP1, MEAK7, CBLB, KLHL26, MIR423, C12orf57, AMOTL2, POMGNT1, COX6B1, COX6A1, OPN3, PGAM5, EFNA1, TTLL5, ACTB, SOAT2, MRPL4, FBXL12,
SEC61B, PRDX3, CPSF6, FOXO3, IL17RB, ITGA6, CYP4V2, TMEM253, PTGS1, ULK3, SEL1L3, DDX59, APBA3, VPS54, ZNF408, ZRSR2, GHITM, TAMALIN, MARS1, PAQR3, CREB3L2, ZNF213, RAB11B, XRCC3, KDM5C,
AGFG2, CCDC12, DESI1, MAP3K7, NUDT16L1, MTHFD1, FZD7, SP100, SLC35A1, MAEA, IPPK, PITPNB, MBOAT7, PDGFB, DDX49, BBOX1, ETS1, TRPM7, CASP6, MED10, DHRS3, SCYL2, ATP6V1D, SMARCE1, RFX3,
LDB1, FBXO5, RP2, STK24, YY1, RAB3IP, SMAD6, ZNF451, CCDC171, BTF3, SRBD1, GNPDA1, EHD3, ZNF322, STK32C, DCUN1D5, DDX3X, RPL5, FAT4, TNS2, TBC1D4, CCNG1, CASK, YRDC, ALDH1L1,
PLOD3, ILRUN, TBC1D10C, MPZL1, KCTD10, NOL7, CREBBP, FGFR4, KIF4A, POGLUT1, ZNF250, SF3B6, MYO1E, DAD1, FGG, TGFBR1, FRAT2, MOB2, CYC1, DCLRE1C, APLP2, PARP1, ZDHHC20, SERF2, MANBAL,
CPED1, WDR89, MAOA, TYSND1, SGTA, FBXO47, H1-5, SCLY, TMEM42, ZNF691, SNHG3, SLC41A1, VPS35L, NCAPD3, HERC1, GALK2, NDUFAF3, CNPY2, FZD4, DPM1, SULT1A1, MRPL1, MORN5, C6orf89, CDK5,
UGGT1, QNG1, VTN, HDAC1, TRAPPC1, UBA5, MAP1LC3B, PNPLA7, MIR130A, WARS1, RPLP1, POLR1H, INO80E, RALA, DHRS1, EIF5B, KDM2A, PSMD4, RXRA, FCHSD2, SEC14L4, MRC1, AGBL3, ALDH8A1, VPS37B,
CAP1, CASP7, DENND5B, AFMID, TERF2, SPINDOC, KIAA2013, ADAMTS1, LASP1, KNG1, COPS8, TAS1R1, KIF24, C2CD3, SERPINC1, ZKSCAN1, TXN2, PARN, GNMT, HSPA4L, STAT2, SIRT3, NCAPH2, GRINA, PLPP5,
ZNF146, DNAJC28, SERAC1, MEMO1, GOPC, STXBP6, C1RL, NDUFAF8, SOS1, LRATD1, TGFBRAP1, RPL11, ICMT, UQCRC1, VMA21, CD274, SLC17A2, FRMD6, SLC30A5, TUBGCP5, ATF4, TARS3, SNORD93, MINDY3, RNF11,
PTPA, MASP2, CDK19, PDXDC1, UBR1, HGFAC, UGT1A6, ATG13, EEF2, SAMM50, PDHX, TOP1, RPS27L, DNAJC5, KLHL42, USP24, MAP2K2, NAGK, H2BC11, MAP3K3, PPP2CB, TECR, SBK1, CCNDBP1, CD5L,
NAE1, ZNF428, TMEM184A, TFEB, NOP2, SRSF2, IGFBP3, ORAI1, ATN1, GLRX3, LETM2, POFUT1, DNAJC19, LMTK2, SEC24A, TRAFD1, RAB43, SLC20A2, NAGPA, KRIT1, KDSR, ME1, ZDHHC3, MYL12A, RPS7,
PHPT1, SORD, EXOSC3, PUS7L, IL1R1, OCIAD1, CCT4, SLC71A1, POC1B, SELENOS, GABARAPL1, PFN1, RAB1B, PRNP, GLE1, RNF6, PA2G4, KDM5B, LYSMD4, NAT2, ARFGEF1, ASXL2, ANKRD28, TUT1, EIF4EBP2,
ASPG, SPTLC1, PIR, PAXIP1, RP9, CHST2, STAMBP, FETUB, HSPA2, STIP1, POLR1C, CDK16, MRPL30, ZNF503, SLC35A2, DCAF10, RGMB, RNU12, PTCD3, FAM149B1, NUDT16, CEP85, EBPL, GPBP1L1, LRG1,
DDX52, ZNF664, FAM53A, CPEB4, ZSCAN26, CETN2, ERICH3, IREB2, SLC16A5, SIK1, RBM25, AMFR, WDR48, GLYAT, ATRX, MEIG1, LZTR1, ORC4, TM9SF3, GNGT2, UBQLN1, ARID4B, SND1, UNK, GOT1,
MYH9, PRKCZ, DNAJA2, IRF3, DPYS, TDP2, KIAA0930, KDELR2, EML4, MED22, CBLL1, FAAP20, SUCLG1, F2R, FKBP1B, ABHD17A, INTS7, SNX14, LSM1, ALG14, GBA2, BLVRB, RAB5IF, LRRC46, TOMM5,
UBXN7, DANCR, NPC2, MYCL, ZC3H4, RARS1, AKTIP, DUSP28, FBXO31, MTMR3, VRK2, WIPI1, TPCN1, UBE2J2, CEP152, DYNC2I2, EPHA7, ABTB1, LFNG, GIN1, MAFK, RBM7, STAM2, SNAI2, JADE2,
TECPR1, IQCJ, TAGLN2, CREB1, GLTPD2, PKMYT1, SNAPC3, CFI, PHF21B, KLHDC2, HDDC2, MEIS2, APOE, RDH10, VPS41, MSMO1, CEP15, MCPH1, BRIX1, E2F8, HMGB3, SLIRP, MAPDA, SNHG10, CDNF,
SLC49A4, PGD, ANKRD12, UBALD2, PEAR1, CENPI, SMARCC2, OAZ2, RGS4, SLC35A5, DHX37, TMEM185A, PWWP2B, ARRDC3, EHD1, PFDN2, GANC, SMARCA2, PIGL, PRKAR2A, RHBDD1, QPRT, ZBTB44, PCSK7, RNH1,
DNAJC17, FOXA2, EPS15L1, RBM12B, LEAP2, QARS, DCAF13, ZNF668, ISOC2, SUMO3, RIPOR1, SEC61A2, PEX14, WHR1, OGFOD2, DOCK9, MID1IP1, H2BC9, PGM1, C1QL4, POLR1B, MYL12B, CPT1A, CAAP1, RBBP4,
FZD5, DVL1, PIGT, TMEM185B, ATF5, PAK2, RALB, ABHD11, FCGRT, ACAA1, MAD1L1, APOA4, CCDC77, RABGAP1L, PGP, PCBD2, LAMA4, DOCK4, ZNF394, SNRK, SSR2, UBA1, IER5, MRNIP, YTHDF3,
TMEM18, USP5, GAK, CDPF1, CDC42BPA, KAT7, GIPC1, FKBP7, HARS2, NSMCE3, XRRA1, SNRNP200, FN3K, HMGCS2, ARL6IP4, SPRYD4, H4C2, CMIP, BNIP3L, TMEM41B, RNF10, TRMT112, TEAD3, HAO1, RRAS2,
TMPRSS11BNL, FKBP14, EIF2S3, TMEM60, MAP4K1, DIABLO, PDRG1, MPHOSPH8, PPP3CC, EI24, LRWD1, GFRA1, YIPF2, LXN, GPR19, PDPK1, SLC4A7, LAMP2, PAOX, DAAM1, ECSIT, PTGR2, UBXN1, CC2D1B, RAB17,
ID2, NPC1, TMX1, KIDINS220, NDST2, TRIM41, MARK4, LLGL1, PI4KB, MPRIP, GGCX, EIF2B4, PRRG2, GART, NDUFV1, FBL, SAFB, MTRES1, XPO6, PRELID1, PLEKHA6, ALAS1, COX11, NDUFAF4, TADA1,
DLST, ATP5F1D, PARD3, BTBD1, COMMD8, WDR33, MDM2, COMMD5, PURB, CFAP210, CTDP1, NAGLU, GRAMD1A, ELMOD3, HIRIP3, MRPS16, MSTO1, BTBD7, AMD1P2, STK35, SAFB2, POLR1HASP, GFOD1, DNAJC12, ARL1,
AIFM1, KLHL7, ZNF703, PANK2, SLC25A38, CDK18, RPL10A, NHEJ1, MANF, CCDC38, UPF3B, PPM1B, FBXO34, PAQR9, LRSAM1, TBC1D8B, FANCF, SLC52A2, KMO, ANKRD17, ITPKB, SNORD38A, RUBCN, DAG1, SPAST,
RPN1, LMBRD1, METTL27, SPRY4, SRPK1, SUPT6H, LTV1, EDEM3, ZBTB48, CERS5, AAAS, ACSM5, RAB5B, APOLD1, AHCY, BCCIP, AGRN, CACFD1, ZFP91, PSMD11, FUCA2, COPS6, GLB1, SP1, HNRNPAB,
SARDH, ARHGEF11, SP3, RCOR1, C12orf43, CBFB, USP3, MCEE, TBX3, UBTD1, COXFA4, SEL1L, TBX2, HYAL2, RTN3, NUDT5, MIMS2, IL17RA, SNX8, RIBC1, TK1, TVP23B, MYDGF, C5orf15, MDM4,
CHST15, STRADB, SIPA1, CKS1B, FKBP5, ZDHHC7, ITCH, TEDC2, HADHA, PCNA, FAM174A, TWF1, NAA50, TARBP2, ERCC6L, BMP1, MRPL9, FUNDC1, QSOX2, CBX6, LDHA, DCLK3, NPAT, TMEM238, ZCCHC24,
BZW2, APPBP2, DECR2, PRR12, PPP1R21, SNORA33, MIR5100, PCCB, HMGCL, CDK17, PLSCR1, VAMP2, NAA80, NUP54, MIER3, NDUFS6, TNKS2, ANXA11, HSF4, MRPS12, DNAJB11, ATE1, TOPBP1, RBM33, OGFRL1,
RTN4, YEATS4, ACO2, POLR2B, WRN, DNAJA4, VPS26C, MASTL, ARHGAP17, ATG12, CHMP2A, C1orf174, FAM135A, FNBP1, LCAT, ENDOG, KXD1, TERF2IP, PDSS2, NEDD4L, FAM168B, PGAP1, ATP5PD, SHH, PDILT,
ZNF512B, REEP5, HLA-A, SOD1, HYCC1, AFG2B, ARHGDIA, SNTB2, GTF2IRD1, CASC3, BNIP2, SCP2, TRMU, BIRC5, KLF10, RNF169, ZDHHC12, KIF16B, TRDMT1, MAN1A2, TANGO6, BCAR1, SLC27A2, SYNCRIP, ABLIM2,
RSPH3, UQCR10, PPP1CA, CYP4F3, MTERF3, EIF5A, NCAPH, TYW2, GOSR1, PPFIBP1, CCDC88A, GBF1, IL6ST, ITGA1, COPB2, USP32, BIK, TMT1B, VPS72, ATL2, CEP78, PET100, MIR148A, ERP29, RPL29,
CEP95, LRRIQ3, KPNA4, SARNP, UPF1, CNOT6L, PLCB3, DENND6A, EIF4H, STARD4, LGR4, SNORA65, CMTM6, NIP7, RCOR3, ZBTB10, PLXNB2, SPRY2, AP5Z1, TIGD2, ETFB, TSPYL1, MON1A, CIRBP, MED8,
SAC3D1, WBP1, SMTN, CTDSPL2, RPP25L, TIMM9, LRRC28, UQCRB, C5orf63, EXOC6B, SUGCT, DMXL2, GIT2, ETV5, BOLA1, PKNOX1, CNOT3, FERMT2, SNORA78, IK, PRDX2, BBX, MTMR1, SFXN1, RELCH,
TMEM120B, TMA7, CDC34, ALCAM, SACK1G, MAP3K1, TRMT2A, ABCD3, TRAF4, OGG1, SH3BGRL3, RMC1, CBLN3, RHOG, SNORA70, FREY1, NUP188, PER3, SNX2, WDR73, APOH, ATRNL1, CHD1, MALT1, ZSWIM3,
COX5A, PANK4, PLA2G6, ID3, SC5D, INPP5K, RBM42, ALG5, NOS1AP, RAB11FIP3, CPN2, PHYKPL, WDCP, CPQ, UBE2L6, LYAR, AASDHPPT, ABCB10, MAVS, INHBA, TREX1, GDF15, NUDT2, HCFC2, MYO10,
AFM, RRBP1, UTP14A, E2F6, HOGA1, SDHAF4, LSM14B, DMTF1, TLE3, HMGB2, PDXK, TFR2, PSMC2, PPP1R13B, ATP6V0B, RAI14, RAP1B, EIF3H, TRIM47, DYNC1LI1, KCTD12, SETDB2, TCF25, PAPOLG, POP1,
PRIMPOL, CALCOCO1, RASA1, STK17B, TAPT1, AZIN1, TEX2, MBTPS1, RPS12, SNORD2, ANKRD37, USP7, PDP2, IL15RA, GJB1, SNORA7A, H2BC15, EFNB2, PBX3, LSM5, TMTC2, SERPINA10, STX12, OAT, TBP,
NASP, C1GALT1C1, MYBBP1A, NTAN1, LIMA1, RPS3, SPECC1L, CHUK, PMF1, LAPTM4A, SNTB1, BUB3, ERO1A, TMEM123, SMARCA5, PHYH, ZWINT, TRABD, SOX7, PAPSS1, EIF3A, SUMO2, GPRIN3, ARFGAP1, APBB3,
LRP3, SLC7A6OS, H3-3A, CRELD2, NUAK1, PSMB6, SLF2, RIGI, MRPL43, RBM18, AASDH, WFS1, PARS2, NUPR2, RACK1, NBR1, SLC38A12, SPCS2, LURAP1L, MTG1, BCAS3, ITPRID2, DBI, HDAC6, STAB1,
DRAM2, CAPRIN1, MYORG, YAP1, GGCT, MAP7D1, ENC1, C9, PCID2, SMAD3, MST1, KIFC2, GPR108, PEX11B, CLTB, TMSB4X, HADHB, ATXN7, UNC93B1, SENP7, FCHO2, ZC3HAV1, RHOB, SYNJ2BP, AKAP13,
CTTNBP2NL, PML, VDAC1, PLCD3, HIVEP1, KLHL21, TPD52, DHX15, SPHK2, RNMT, UBP1, BBC3, AHCTF1, SLC22A23, GUSB, NOMO1, ACADSB, TRAPPC12, ZNF358, ATP5F1B, WASHC5, KDELR1, EGLN1, ZC3H13, POLR2E,
SDS, SNORD1C, RLIM, RNF214, SSBP3, NBEAL1, GABARAP, KISS1R, TMEM256, SGK2, PIAS2, ATAD1, SGSM2, ENOX2, DENND1C, NDFIP2
